# Leukemia_Choi07_21genes

Organism: Homo sapiens
Source: GeneSigDB
Tissue: Leukemia
Study organism: Human
Platform: affy_U133Plus2
Source paper: PMID 16909099, SuppTable21

Supplementary Table 2. Annotations and expression intensities for the probe sets in Fig. 1c. 

Genes (21):
- GTF3A (general transcription factor IIIA)
- LRRC8D (leucine rich repeat containing 8 VRAC subunit D)
- SPTBN1 (spectrin beta, non-erythrocytic 1)
- ANAPC16 (anaphase promoting complex subunit 16)
- IL10RA (interleukin 10 receptor subunit alpha)
- PPP1CC (protein phosphatase 1 catalytic subunit gamma)
- RPLP2 (ribosomal protein lateral stalk subunit P2)
- CGGBP1 (CGG triplet repeat binding protein 1)
- HSPD1 (heat shock protein family D (Hsp60) member 1)
- AC104698.1
- HNRNPA3 (heterogeneous nuclear ribonucleoprotein A3)
- SERBP1 (SERPINE1 mRNA binding protein 1)
- MDH1 (malate dehydrogenase 1)
- UBE2E1 (ubiquitin conjugating enzyme E2 E1)
- CTDSP2 (CTD small phosphatase 2)
- ATP6V1A (ATPase H+ transporting V1 subunit A)
- SUMO1 (small ubiquitin like modifier 1)
- IARS1 (isoleucyl-tRNA synthetase 1)
- MAT2B (methionine adenosyltransferase 2 non-catalytic beta subunit)
- CMTM6 (CKLF like MARVEL transmembrane domain containing 6)
- NCOA3 (nuclear receptor coactivator 3)
